Organism: Escherichia coli K-12
Source: Gene Ontology annotations
Aspect: biological process
Evidence codes: IBA biological aspect of ancestor; IDA direct assay; IEA electronic annotation; IMP mutant phenotype; NAS non-traceable author statement

Genes annotated directly (6):
- cho (excinuclease Cho): involved in, IDA PMID:11818552; IEA; IBA
- mutT (8-oxo-dGTP diphosphatase): involved in, IMP PMID:1309939
- uvrA (UvrABC excision nuclease subunit A): involved in, NAS PMID:2546148; IEA
- uvrB (UvrABC excision nuclease subunit B): involved in, IDA PMID:10671556; NAS PMID:2546148; IEA
- uvrC (UvrABC excision nuclease subunit C): involved in, IDA PMID:10671556; IEA; IBA
- uvrD (DNA helicase II): acts upstream of or within, IDA PMID:1530937; IDA PMID:24402227

Complexes and other annotated entities (2):
- UvrAB DNA damage sensor complex: involved in, NAS PMID:2546148
- UvrBC excinuclease repair complex: involved in, IDA PMID:10671556

Further genes annotated to more specific terms (1):
mfd

GO term: nucleotide-excision repair
A DNA repair process in which a small region of the strand surrounding the damage is removed from the DNA helix as an oligonucleotide. The small gap left in the DNA helix is filled in by the sequential action of DNA polymerase and DNA ligase. Nucleotide excision repair recognizes a wide range of substrates, including damage caused by UV irradiation (pyrimidine dimers and 6-4 photoproducts) and chemicals (intrastrand cross-links and bulky adducts).
Identifier: GO:0006289
Synonyms: NER; pyrimidine-dimer repair, DNA damage excision
Parent terms: is a DNA repair
Child terms with annotated genes: nucleotide-excision repair, DNA damage recognition (3); transcription-coupled nucleotide-excision repair (1); nucleotide-excision repair, preincision complex assembly (3)
